# positive regulation of MHC class II biosynthetic process (GO:0045348)

Organism: Homo sapiens
Source: miEAA, GO Annotations indirect mature

microRNAs (114):
hsa-let-7c-5p, hsa-let-7d-5p, hsa-miR-101-3p, hsa-miR-106a-5p, hsa-miR-106b-5p, hsa-miR-124-3p, hsa-miR-125a-3p, hsa-miR-125a-5p, hsa-miR-125b-5p, hsa-miR-126-3p, hsa-miR-127-3p, hsa-miR-128-3p, hsa-miR-130a-3p, hsa-miR-130b-3p, hsa-miR-132-3p, hsa-miR-1321, hsa-miR-133b, hsa-miR-135a-5p, hsa-miR-138-5p, hsa-miR-142-5p, hsa-miR-155-3p, hsa-miR-155-5p, hsa-miR-15a-5p, hsa-miR-15b-5p, hsa-miR-16-5p,
hsa-miR-17-5p, hsa-miR-181a-5p, hsa-miR-181b-5p, hsa-miR-181c-5p, hsa-miR-1827, hsa-miR-1910-3p, hsa-miR-192-5p, hsa-miR-195-5p, hsa-miR-196a-5p, hsa-miR-199a-5p, hsa-miR-199b-5p, hsa-miR-200c-3p, hsa-miR-204-5p, hsa-miR-20a-5p, hsa-miR-20b-5p, hsa-miR-212-3p, hsa-miR-214-3p, hsa-miR-215-5p, hsa-miR-216a-5p, hsa-miR-217-5p, hsa-miR-218-5p, hsa-miR-219a-1-3p, hsa-miR-22-3p, hsa-miR-221-3p, hsa-miR-23b-3p,
hsa-miR-24-3p, hsa-miR-2467-3p, hsa-miR-26b-5p, hsa-miR-27a-3p, hsa-miR-29b-3p, hsa-miR-29c-3p, hsa-miR-301a-3p, hsa-miR-301b-3p, hsa-miR-30a-3p, hsa-miR-3174, hsa-miR-320a-3p, hsa-miR-320c, hsa-miR-331-3p, hsa-miR-335-5p, hsa-miR-340-5p, hsa-miR-34a-3p, hsa-miR-34a-5p, hsa-miR-3612, hsa-miR-3666, hsa-miR-373-3p, hsa-miR-375-3p, hsa-miR-377-5p, hsa-miR-409-3p, hsa-miR-4257, hsa-miR-4270,
hsa-miR-429, hsa-miR-4295, hsa-miR-4441, hsa-miR-4474-5p, hsa-miR-449a, hsa-miR-449b-5p, hsa-miR-454-3p, hsa-miR-455-3p, hsa-miR-4739, hsa-miR-4756-5p, hsa-miR-484, hsa-miR-503-3p, hsa-miR-519a-3p, hsa-miR-519b-3p, hsa-miR-519c-3p, hsa-miR-519d-3p, hsa-miR-520c-3p, hsa-miR-520g-3p, hsa-miR-520h, hsa-miR-526b-3p, hsa-miR-543, hsa-miR-548as-3p, hsa-miR-548at-5p, hsa-miR-568, hsa-miR-5692a,
hsa-miR-571, hsa-miR-6086, hsa-miR-625-3p, hsa-miR-6499-3p, hsa-miR-650, hsa-miR-6511a-5p, hsa-miR-6516-5p, hsa-miR-6753-5p, hsa-miR-6754-5p, hsa-miR-7113-5p, hsa-miR-8485, hsa-miR-9-5p, hsa-miR-92a-3p, hsa-miR-93-5p
